# FBXO6

Organism: Homo sapiens
Source: miEAA, miRTarBase mature

microRNAs (10):
- hsa-miR-371b-3p
- hsa-miR-3681-3p
- hsa-miR-7107-5p
- hsa-miR-1234-3p
- hsa-miR-128-3p
- hsa-miR-449b-3p
- hsa-miR-6807-5p
- hsa-miR-4438
- hsa-miR-7151-3p
- hsa-miR-216a-3p
